Transcription factor: VSX2 (visual system homeobox 2)
Species: Homo sapiens
Database: ChEA3 tissue library, osteoblast
Content: genes co-expressed with the factor in samples of this tissue

Co-expressed genes (300):
LILRA4, RP11-815J4.5, CTBP2P3, RAX, HTR3A, TLR12P, CFC1, OR4N1P, PRAMEF11, RETNLB, CTSG, HOXB1, SALL1P1, AC079325.5, AP006294.2, C10orf120, CTD-3187F8.12, CYB5AP4, GLT6D1, KRTAP19-4, NMNAT1P2, NMS, OPN1MW3, OR4K6P, OR56A3,
OR7A10, PRSS38, RARRES2P3, RP11-112L18.1, RP11-447E20.1, RP11-53M11.5, RP11-548K12.9, SLC2AXP1, SPINT3, RP11-766F14.2, TRPC2, OR2T3, SLC4A1APP2, TAS1R2, KIR2DL3, TRIM43, UCN3, NFAM1, LY6L, TEKTL1, MUC2, OR2AT1P, PPP1R26P4, MAG, HTR1E,
TGM6, RP11-1348G14.7, BSNDP4, IGLV4-3, PRPS1L1, NLRP4, VCX3A, FOXI2, DRD5P2, RP4-576H24.2, AC005033.6, CYP11B1, AC103563.4, AMDHD1, CKBP1, PPP1R10P1, GUCY2GP, ZNF831, RP11-294C11.10, AC068042.1, FAM166AP5, IFNWP15, IGHV3-73, KLF3P2, KRTAP10-10,
NANOGP2, NDUFB9P3, OR10H1, OR4L1, OR8A2P, RP11-453O22.1, RP11-521P1.1, RP4-614C10.5, ZFYVE9P1, IGLL5, NXF2, KRTAP10-7, OR2Y1, RP11-536C10.14, KRT33A, SLC13A2, KCNC2, MS4A4E, RP11-114H7.2, SLC22A7, CTB-52I2.3, AC092638.2, CES3, CPN1, SPATA46,
PADI4, SLC22A8, AC079355.1, TRIM40, AMHR2, AC016908.1, ADIPOR1P2, ANKRD26P3, CRYGEP, CTC-344H19.6, CTC-394G3.2, CTD-2026D23.1, HNRNPH3P1, MTND6P25, OR1D2, OR2AJ1, OR4F14P, OR5D13, OR7A11P, OR7E85P, OR7H1P, OR8B12, RP11-197P3.1, RP11-307N16.7, RP11-758H6.1,
RP11-796L2.1, RP4-775D17.1, SDHDP1, VN1R96P, XXBAC-BPG118E17.10, XKR7, AC013467.1, TATDN2P1, PRR23B, TIFAB, RP11-8P13.1, RP11-192H23.4, FFAR3, HYAL6P, TKTL1, CEACAM7, MAST1, TPSB2, KRTAP19-2, RP11-185O21.1, RP11-96J19.4, RP11-983G14.5, SSX8P, MUC16, ACTRT1,
RP11-56P9.10, SLC7A15P, LOXHD1, AHCYP5, ADGRE3, CLEC4M, GPX5, SLC52A1, RPSAP71, PRSS33, SLC22A20P, OR2AT4, SLC17A3, ZNF90, C2CD3, PRODH2, KIR2DL4, LA16C-60G3.7, MED9, USP17L24, USP17L25, USP17L26, MOGAT2, CST9L, IL9RP2,
KRTAP10-1, OR51G1, RP11-75A9.1, RP11-481L19.3, MUC17, MUC3A, MYH6, FOXN4, CDK5P1, SCN4A, OR10H2, PRR20A, PRR20B, PRR20D, PRR20E, SALL4P2, DYDC1, USP17L11, PSMB11, PRR20C, LHFPL4, HAP1, OR11L1, RP1-56K13.6, XXBAC-BPG299F13.16,
MRPS36P2, UBQLN3, IGLV1-44, DLGAP3, UNC93A, DDX39AP1, SMPD4P1, GH1, OR7E41P, OR8B2, RP11-560A7.1, RP11-822E23.5, TSBP1, FBN3, GAST, CAPN11, IL10, NIFKP8, AC009474.1, RP11-22N12.2, HSD17B13, SPIRE2, GOT1L1, OR10G3, MAP4K1,
CTD-2521M24.4, CACNA1S, OTOG, CNN2P3, KRTAP12-1, MEP1A, CCDC185, DNAH9, ZAN, RP11-223J15.2, MUC22, OR2Z1, AKAP8P1, LPA, RPL5P7, HRG, AQP12B, CCL24, CH17-53B9.4, LRRTM4, KRT18P67, TMC8, PGLYRP2, DSG1, EPHA10,
DDX25, IZUMO2, ACTL11P, PGA3, CXCR1, RUFY4, DOCK8, CD3D, MGC2752, OR51C1, ADGRF2P, IGSF9, ASGR2, RP11-342M1.7, GFRA4, ACTRT2, GUSBP10, RP11-388M20.7, RP4-631H13.5, SGSM1, OR56A4, TCP11X2, KRT76, SRCIN1, HM190170.1,
RP11-432M8.2, RP11-432M8.5, STAP2, OR7E25P, VN2R3P, GPR142, TLR7, CD300LG, SEC14L4, CTB-88F18.2, ANTXRL, HMCN2, AE000660.4, SNTG1, OTOP3, FREM2, RASSF6, AC009299.4, IGHE, CTB-31N19.2, RP4-809F18.1, ADRA1A, PGBP, ROCK1P1, GOLGA6L2
